GO term: centromeric DNA binding
Species: Schizosaccharomyces pombe
Database: Gene Ontology annotations
Description: Binding to a centromere, a region of chromosome where the spindle fibers attach during mitosis and meiosis.
Identifier: GO:0019237
Synonyms: centromere binding
Parent terms: is a sequence-specific double-stranded DNA binding
Aspect: molecular function
Evidence codes: EXP inferred from experiment; IBA biological aspect of ancestor; IDA direct assay; IEA electronic annotation; ISM sequence model

Genes annotated directly (6):
- ams2 (GATA-type transcription factor Ams2): enables, IDA PMID:12535531
- cnp3 (centromere protein): enables, IDA PMID:15791413; IEA; IBA
- cbp1 (ARS-binding protein Cbp1): enables, IDA PMID:10733588; IDA PMID:9024682
- cnp1 (centromere-specific histone H3 CENP-A): enables, ISM
- lem2 (LEM domain nuclear inner membrane protein Heh1/Lem2): enables, EXP PMID:29292846
- cbh1 (CENP-B protein 1): enables, IDA PMID:10733588; IDA PMID:9237993
